Organism: Homo sapiens
Source: GeneSigDB
Tissue: Ovarian
Study organism: Human
Platform: Custom cDNA Array
Source paper: PMID 16404635, Table21

Genes (19):
ADGRG6 AHNAK ANXA1 APOE ATAD2 CEP170 CLDN4 F3 GADD45B JUN OSTF1 PELI1 PRR15 SLF1 STARD4 TIMP1 TMSB10 TXNIP ZC3H6

Signature: Ovarian_Cheng06_21genes_DDPresistantup
Table 2  Genes whose expression is upregulated in at least four of six DDP-resistant cell pairs 
